polyubiquitin modification-dependent protein binding
Bos taurus, Gene Ontology annotations

Binding to a protein upon poly-ubiquitination of the target protein.

Identifier: GO:0031593
Parent terms: is a modification-dependent protein binding
Child terms with annotated genes: K48-linked polyubiquitin modification-dependent protein binding (8); K63-linked polyubiquitin modification-dependent protein binding (19); K11-linked polyubiquitin modification-dependent protein binding (1); K6-linked polyubiquitin modification-dependent protein binding (2)
Aspect: molecular function
Evidence codes: IBA biological aspect of ancestor; IEA electronic annotation; ISS sequence or structural similarity

Genes annotated directly (9):
- A0A3Q1LND7: enables, IBA; IEA
- ABRAXAS1 (abraxas 1, BRCA1 A complex subunit): enables, ISS; IBA
- ABRAXAS2 (abraxas 2, BRISC complex subunit): enables, ISS; IBA; IEA
- BABAM2 (BRISC and BRCA1 A complex member 2): enables, ISS
- BRCC3 (BRCA1/BRCA2-containing complex subunit 3): enables, ISS; IEA
- FAAP20 (FA core complex associated protein 20): enables, ISS
- SHARPIN (SHANK associated RH domain interactor): enables, ISS
- UBQLN1 (ubiquilin 1): enables, IBA; IEA
- VCP (valosin containing protein): enables, IBA; IEA

Genes annotated directly: enables, IEA (8):
EPS15, HDAC6, BAG6, UBXN1, UBAC1, TNIP2, RAD18, UBQLN4

Genes annotated directly: enables, IBA (11):
- RAD23A (RAD23 homolog A, nucleotide excision repair protein)
- UFD1 (ubiquitin recognition factor in ER associated degradation 1)
- PSMD4 (proteasome 26S subunit ubiquitin receptor, non-ATPase 4)
- UBQLN2 (ubiquilin 2)
- RAD23B (RAD23 homolog B, nucleotide excision repair protein)
- UBQLN3 (ubiquilin 3)
- NPLOC4 (NPL4 homolog, ubiquitin recognition factor)
- AFG2B (AFG2 AAA ATPase homolog B)
- UBQLNL (ubiquilin like)
- UBL7 (ubiquitin like 7)
- ZFAND6 (zinc finger AN1-type containing 6)

Further genes annotated to more specific terms (19):
- RNF31 (ring finger protein 31)
- ZBTB1 (zinc finger and BTB domain containing 1)
- ASCC2 (activating signal cointegrator 1 complex subunit 2)
- IKBKG (inhibitor of nuclear factor kappa B kinase regulatory subunit gamma)
- RNF168 (ring finger protein 168)
- WDR81 (WD repeat domain 81)
- TAB2 (TGF-beta activated kinase 1 (MAP3K7) binding protein 2)
- ZRANB3 (zinc finger RANBP2-type containing 3)
- PARP10 (poly(ADP-ribose) polymerase family member 10)
- IKBKE (inhibitor of nuclear factor kappa B kinase subunit epsilon)
- TAB3 (TGF-beta activated kinase 1 (MAP3K7) binding protein 3)
- RNF169 (ring finger protein 169)
- UIMC1 (ubiquitin interaction motif containing 1)
- SPRTN (SprT-like N-terminal domain)
- ZRANB1 (zinc finger RANBP2-type containing 1)
- MINDY2 (MINDY lysine 48 deubiquitinase 2)
- ATRIP (ATR interacting protein)
- MINDY1 (MINDY lysine 48 deubiquitinase 1)
- OPTN (optineurin)
